Curated Gene Ontology annotations of one organism
Evidence codes: ISS sequence or structural similarity

mitochondrial inner membrane (cellular component, GO:0005743)
- MT-CYB (Cytochrome b): located in, ISS

Organism: Sorex daphaenodon
